# GOBP_IRON_IMPORT_INTO_CELL

Organism: Homo sapiens
Source: MSigDB 2026.2.Hs, GO biological process

iron import into cell

Members (10):
LCN2 MIR210 CYBRD1 SLC39A14 TFR2 SLC39A8 SLC11A2 IFNG ISCU TFRC

Exact source: GO:0033212
